inner ear auditory receptor cell differentiation
Gallus gallus, Gene Ontology annotations

The process in which a relatively unspecialized inner cell acquires specialized features of an auditory hair cell.

Identifier: GO:0042491
Synonyms: auditory hair cell differentiation
Parent terms: is a hair cell differentiation; is a inner ear receptor cell differentiation
Child terms with annotated genes: auditory receptor cell fate commitment (1); auditory receptor cell development (6)
Aspect: biological process
Evidence codes: IBA biological aspect of ancestor; IEA electronic annotation; IEP expression pattern

Genes annotated directly (3):
- GATA3 (GATA binding protein 3): involved in, IEP PMID:19924793
- JAG1 (jagged canonical Notch ligand 1): involved in, IEA
- MYO6 (myosin VI): involved in, IBA

Further genes annotated to more specific terms (7):
PAFAH1B1 MYO3B KCNQ1 WHRN PDZD7 CLRN2 JAG2
